# ribonucleoside triphosphate catabolic process

Organism: Arabidopsis thaliana
Source: Gene Ontology annotations
Aspect: biological process
Evidence codes: IBA biological aspect of ancestor

The chemical reactions and pathways resulting in the breakdown of a ribonucleoside triphosphate, a compound consisting of a nucleobase linked to a ribose sugar esterified with triphosphate on the sugar.

Genes annotated directly: involved in, IBA (7):
- AT4G19180 (GDA1/CD39 nucleoside phosphatase family protein)
- AT1G14230 (GDA1/CD39 nucleoside phosphatase family protein)
- AT2G02970 (GDA1/CD39 nucleoside phosphatase family protein)
- AT1G14240 (GDA1/CD39 nucleoside phosphatase family protein)
- AT1G14250 (GDA1/CD39 nucleoside phosphatase family protein)
- APY1 (apyrase 1)
- APY2 (apyrase 2)

Identifier: GO:0009203
Synonyms: ribonucleoside triphosphate breakdown; ribonucleoside triphosphate catabolism; ribonucleoside triphosphate degradation
Parent terms: is a nucleoside phosphate catabolic process
